GO term: phagocytosis
Species: Homo sapiens
Database: Gene Ontology annotations
Description: A vesicle-mediated transport process that results in the engulfment of external particulate material by phagocytes and their delivery to the lysosome. The particles are initially contained within phagocytic vacuoles (phagosomes), which then fuse with primary lysosomes to effect digestion of the particles.
Identifier: GO:0006909
Parent terms: is a endocytosis
Child terms with annotated genes: phagolysosome assembly (16); phagocytosis, recognition (8); phagocytosis, engulfment (29); Fc-gamma receptor signaling pathway involved in phagocytosis (23); apoptotic cell clearance (30)
Aspect: biological process
Evidence codes: IBA biological aspect of ancestor; IDA direct assay; IEA electronic annotation; IEP expression pattern; IMP mutant phenotype; ISS sequence or structural similarity; NAS non-traceable author statement; TAS traceable author statement

Genes annotated directly (38):
- ADORA1 (adenosine A1 receptor): involved in, TAS PMID:8360491
- ADORA2A (adenosine A2a receptor): involved in, TAS PMID:8360491
- AGER (advanced glycosylation end-product specific receptor): involved in, IMP PMID:35974093; IEA
- ANXA1 (annexin A1): involved in, ISS; IBA; IEA
- ANXA11 (annexin A11): involved in, IEP PMID:9188810; IBA
- ANXA3 (annexin A3): involved in, IDA PMID:9497492
- AXL (AXL receptor tyrosine kinase): involved in, IDA PMID:21501828; IBA; IEA
- BLTP1 (bridge-like lipid transfer protein family member 1): involved in, IMP PMID:31540829
- CD14 (CD14 molecule): involved in, TAS PMID:9548256
- CD302 (CD302 molecule): acts upstream of or within, IDA PMID:17947679
- CD93 (CD93 molecule): involved in, NAS PMID:10092817; NAS PMID:11781389; NAS PMID:9047234
- CEACAM4 (CEA cell adhesion molecule 4): involved in, IDA PMID:25567962
- CORO1A (coronin 1A): involved in, IMP PMID:17442961
- CORO1C (coronin 1C): involved in, TAS PMID:9778037
- FCGR2B (Fc gamma receptor IIb): involved in, IDA (part of immune effector process) PMID:2142460
- GAS6 (growth arrest specific 6): involved in, IDA PMID:21501828
- ICAM4 (intercellular adhesion molecule 4 (Landsteiner-Wiener blood group)): involved in, IDA PMID:16985175
- ITGAX (integrin subunit alpha X): involved in, IDA PMID:16985175
- ITGB1 (integrin subunit beta 1): involved in, ISS (part of cellular response to pyrimidine ribonucleotide; has input UDP; occurs in microglial cell)
- ITGB2 (integrin subunit beta 2): involved in, IDA PMID:16985175; IEA
- LDLR (low density lipoprotein receptor): involved in, ISS (occurs in astrocyte; has input APP; positively regulates lysosomal protein catabolic process; part of amyloid-beta clearance by cellular catabolic process); IEA
- LRP1 (LDL receptor related protein 1): involved in, NAS (part of amyloid-beta clearance; has input amyloid-beta complex; has input APP) PMID:20199584; IMP (has input APP; occurs in smooth muscle cell of the brain vasculature; part of amyloid-beta clearance by cellular catabolic process; has input APP; occurs in smooth muscle cell of the brain vasculature) PMID:23152628; IBA
- LTAP1 (lipid transport auxiliary protein 1): involved in, IMP PMID:31540829; IBA; IEA
- MERTK (MER proto-oncogene, tyrosine kinase): involved in, IMP (occurs in retinal pigment epithelial cell) PMID:19204785; IBA; IEA
- MESD (mesoderm development LRP chaperone): involved in, ISS; IEA
- MYD88 (MYD88 innate immune signal transduction adaptor): involved in, IMP PMID:30883606; IEA
- P2RY6 (pyrimidinergic receptor P2Y6): involved in, ISS (part of cellular response to pyrimidine ribonucleotide; has input UDP; occurs in microglial cell)
- PECAM1 (platelet and endothelial cell adhesion molecule 1): involved in, IDA PMID:12110892
- PIP5K1A (phosphatidylinositol-4-phosphate 5-kinase type 1 alpha): involved in, TAS PMID:19889969
- PIP5K1C (phosphatidylinositol-4-phosphate 5-kinase type 1 gamma): involved in, TAS PMID:19889969
- PLD4 (phospholipase D family member 4): acts upstream of or within, ISS | involved in, IBA
- RAB11FIP2 (RAB11 family interacting protein 2): involved in, IMP PMID:30883606
- SLC11A1 (solute carrier family 11 member 1): involved in, ISS
- SYT7 (synaptotagmin 7): involved in, ISS
- TAFA4 (TAFA chemokine like family member 4): involved in, ISS; IBA; IEA
- TICAM2 (TIR domain containing adaptor molecule 2): involved in, IMP PMID:30883606; IEA
- TLR4 (toll like receptor 4): involved in, IDA PMID:30883606
- TM9SF4 (transmembrane 9 superfamily member 4): involved in, IMP PMID:19893578

Genes annotated directly: involved in, IEA (6):
CRYBA1, LEP, LEPR, NCF2, NCF4, TREM2

Genes annotated directly: involved in, IBA (4):
- ELANE (elastase, neutrophil expressed)
- JMJD6 (jumonji domain containing 6, arginine demethylase and lysine hydroxylase)
- MST1R (macrophage stimulating 1 receptor)
- TYRO3 (TYRO3 protein tyrosine kinase)

Further genes annotated to more specific terms (82):
- ABL1 (ABL proto-oncogene 1, non-receptor tyrosine kinase)
- ADGRB1 (adhesion G protein-coupled receptor B1)
- AIF1 (allograft inflammatory factor 1)
- ALOX15 (arachidonate 15-lipoxygenase)
- ARHGAP12 (Rho GTPase activating protein 12)
- ARHGAP25 (Rho GTPase activating protein 25)
- ARL8B (ARF like GTPase 8B)
- BECN1 (beclin 1)
- BIN2 (bridging integrator 2)
- CD36 (CD36 molecule (CD36 blood group))
- CDC42 (cell division cycle 42)
- CLCN2 (chloride voltage-gated channel 2)
- CLEC7A (C-type lectin domain containing 7A)
- CLN3 (CLN3 lysosomal/endosomal transmembrane protein, battenin)
- COLEC12 (collectin subfamily member 12)
- DNASE2 (deoxyribonuclease 2, lysosomal)
- DOCK1 (dedicator of cytokinesis 1)
- ELMO1 (engulfment and cell motility 1)
- FCER2 (Fc epsilon receptor II)
- FCGR1A (Fc gamma receptor Ia)
- FCN1 (ficolin 1)
- FCN2 (ficolin 2)
- FCN3 (ficolin 3)
- FGR (FGR proto-oncogene, Src family tyrosine kinase)
- FYN (FYN proto-oncogene, Src family tyrosine kinase)
- GSN (gelsolin)
- GULP1 (GULP PTB domain containing engulfment adaptor 1)
- HAVCR1 (hepatitis A virus cellular receptor 1)
- HCK (HCK proto-oncogene, Src family tyrosine kinase)
- HMGB1 (high mobility group box 1)
- IFNG (interferon gamma)
- ITGAM (integrin subunit alpha M)
- ITGAV (integrin subunit alpha V)
- ITGB3 (integrin subunit beta 3)
- LIMK1 (LIM domain kinase 1)
- LYN (LYN proto-oncogene, Src family tyrosine kinase)
- MARCO (macrophage receptor with collagenous structure)
- MEGF10 (multiple EGF like domains 10)
- MFGE8 (milk fat globule EGF and factor V/VIII domain containing)
- MSR1 (macrophage scavenger receptor 1)
- MYH9 (myosin heavy chain 9)
- MYO1G (myosin IG)
- NOS2 (nitric oxide synthase 2)
- NR1H3 (nuclear receptor subfamily 1 group H member 3)
- PAK1 (p21 (RAC1) activated kinase 1)
- PIKFYVE (phosphoinositide kinase, FYVE-type zinc finger containing)
- PLA2G5 (phospholipase A2 group V)
- PLA2G6 (phospholipase A2 group VI)
- PLD2 (phospholipase D2)
- PLPP4 (phospholipid phosphatase 4)
- PRKCD (protein kinase C delta)
- PRKCE (protein kinase C epsilon)
- PTK2 (protein tyrosine kinase 2)
- RAB14 (RAB14, member RAS oncogene family)
- RAB20 (RAB20, member RAS oncogene family)
- RAB34 (RAB34, member RAS oncogene family)
- RAB39A (RAB39A, member RAS oncogene family)
- RAB7A (RAB7A, member RAS oncogene family)
- RAB7B (RAB7B, member RAS oncogene family)
- RAC1 (Rac family small GTPase 1)
- RARA (retinoic acid receptor alpha)
- SCARB1 (scavenger receptor class B member 1)
- SH3BP1 (SH3 domain binding protein 1)
- SRC (SRC proto-oncogene, non-receptor tyrosine kinase)
- SRPX (sushi repeat containing protein X-linked)
- SYK (spleen associated tyrosine kinase)
- TGM2 (transglutaminase 2)
- THBS1 (thrombospondin 1)
- TIMD4 (T cell immunoglobulin and mucin domain containing 4)
- TMEM175 (transmembrane protein 175)
- TYROBP (transmembrane immune signaling adaptor TYROBP)
- VAMP7 (vesicle associated membrane protein 7)
- VAV1 (vav guanine nucleotide exchange factor 1)
- VAV2 (vav guanine nucleotide exchange factor 2)
- VAV3 (vav guanine nucleotide exchange factor 3)
- VIPAS39 (VPS33B interacting protein, apical-basolateral polarity regulator, spe-39 homolog)
- VPS33B (VPS33B late endosome and lysosome associated)
- XKR4 (XK related 4)
- XKR6 (XK related 6)
- XKR7 (XK related 7)
- XKR8 (XK related 8)
- YES1 (YES proto-oncogene 1, Src family tyrosine kinase)
